Organism: Homo sapiens
Source: Gene Ontology annotations
Aspect: molecular function
Evidence codes: IDA direct assay; IMP mutant phenotype

Genes annotated directly (4):
- B3GALT6 (beta-1,3-galactosyltransferase 6): enables, IDA PMID:11551958
- B4GALT1 (beta-1,4-galactosyltransferase 1): enables, IMP PMID:34855475; IDA PMID:3917437
- B4GALT4 (beta-1,4-galactosyltransferase 4): enables, IDA PMID:12511560; IDA PMID:17690104; IDA PMID:32827291; IDA PMID:9792633
- UGT3A2 (UDP glycosyltransferase family 3 member A2): enables, IDA PMID:21088224

Further genes annotated to more specific terms (20):
- A3GALT2 (alpha 1,3-galactosyltransferase 2)
- A4GALT (alpha 1,4-galactosyltransferase (P1PK blood group))
- ABO (ABO, alpha 1-3-N-acetylgalactosaminyltransferase and alpha 1-3-galactosyltransferase)
- B3GALNT1 (beta-1,3-N-acetylgalactosaminyltransferase 1 (Globoside blood group))
- B3GALT1 (beta-1,3-galactosyltransferase 1)
- B3GALT2 (beta-1,3-galactosyltransferase 2)
- B3GALT4 (beta-1,3-galactosyltransferase 4)
- B3GALT5 (beta-1,3-galactosyltransferase 5)
- B4GALT2 (beta-1,4-galactosyltransferase 2)
- B4GALT3 (beta-1,4-galactosyltransferase 3)
- B4GALT5 (beta-1,4-galactosyltransferase 5)
- B4GALT6 (beta-1,4-galactosyltransferase 6)
- B4GALT7 (beta-1,4-galactosyltransferase 7)
- C1GALT1 (core 1 synthase, glycoprotein-N-acetylgalactosamine 3-beta-galactosyltransferase 1)
- COLGALT1 (collagen beta(1-O)galactosyltransferase 1)
- COLGALT2 (collagen beta(1-O)galactosyltransferase 2)
- LALBA (lactalbumin alpha)
- PLOD3 (procollagen-lysine,2-oxoglutarate 5-dioxygenase 3)
- QTGAL (queuosine-tRNA galactosyltransferase)
- UGT8 (UDP glycosyltransferase 8)

GO term: UDP-galactosyltransferase activity
Catalysis of the transfer of a galactose group from UDP-galactose to an acceptor molecule.
Identifier: GO:0035250
Parent terms: is a UDP-glycosyltransferase activity; is a galactosyltransferase activity
Child terms with annotated genes: beta-N-acetylglucosaminylglycopeptide beta-1,4-galactosyltransferase activity (5); N-acylsphingosine galactosyltransferase activity (1); N-acetyllactosamine synthase activity (5); fucosylgalactoside 3-alpha-galactosyltransferase activity (1); lactose synthase activity (3); UDP-galactose:glucosylceramide beta-1,4-galactosyltransferase activity (3); N-acetyl-beta-D-glucosaminide beta-(1,3)-galactosyltransferase activity (5); N-acetylgalactosaminide beta-1,3-galactosyltransferase activity (1); xylosylprotein 4-beta-galactosyltransferase activity (1); galactosylxylosylprotein 3-beta-galactosyltransferase activity (1); N-acetyllactosaminide 3-alpha-galactosyltransferase activity (1); ganglioside galactosyltransferase activity (1); procollagen galactosyltransferase activity (3); lactosylceramide 4-alpha-galactosyltransferase activity (1); tRNA-queuosine(34) galactosyltransferase activity (1)
